Organism: Homo sapiens
Source: miEAA, NPInter mature

microRNAs (1):
hsa-miR-25-3p

microRNA set: TRAPPC2
